90S PRERIBOSOME
Homo sapiens, Enrichr library COMPARTMENTS Curated 2025

Set type: proteins located in a subcellular compartment
Resource: https://compartments.jensenlab.org/Search

Genes (24):
BOP1, HEATR1, IMP4, KRI1, LOC102724159, MPHOSPH10, NOC2L, NOC4L, NOL6, NOP14, NOP9, PES1, PWP2, RRP36, RRP7A, SPPL2A, SRFBP1, TBL3, UTP18, UTP20, UTP6, WDR12, WDR3, WDR36
